heart trabecula formation
Gallus gallus, Gene Ontology annotations

The process of creating a trabecula in the heart. A trabecula is a tissue element in the form of a small beam, strut or rod.

Identifier: GO:0060347
Synonyms: cardiac trabecula formation; cardiac trabeculation; heart trabeculation
Parent terms: is a trabecula formation; part of cardiac chamber morphogenesis; part of heart trabecula morphogenesis
Aspect: biological process
Evidence codes: IBA biological aspect of ancestor; IEA electronic annotation

Genes annotated directly (3):
- ADGRG6 (adhesion G protein-coupled receptor G6): involved in, IBA
- BMP10 (bone morphogenetic protein 10): involved in, IEA
- FHL2 (four and a half LIM domains 2): involved in, IEA
